regulation of branch elongation involved in ureteric bud branching
Canis lupus familiaris, Gene Ontology annotations

Any process that modulates the frequency, rate or extent of branch elongation involved in ureteric bud branching, the growth of a branch of the ureteric bud along its axis.

Identifier: GO:0072095
Parent terms: is a regulation of developmental growth
Regulates: regulates branch elongation involved in ureteric bud branching
Aspect: biological process
Evidence codes: IEA electronic annotation

Genes annotated directly (1):
- SIX4 (SIX homeobox 4): involved in, IEA
